Gene set: migratory neural crest cell
Species: Danio rerio
Database: FishEnrichr library Phenotype GeneRIF Predicted zscore
Set type: genes predicted for the term from their co-expression with genes already linked to it

Genes (84):
dusp6, igf2bp1, cemip2, ptch2, ppp2r3a, hmcn2, myo18ab, tbx2b, itgb1a, pdgfra, slit3, lamb1a, epha4a, meis1b, boc, lfng, rock2a, notch3, fras1, fn1a, kdm6ba, sdc2, frem1b, macf1a, sparc,
zeb1b, vclb, fgfr2, nr2e1, wnt5b, myh10, yap1, flncb, cdh2, zeb2a, ephb4a, myo18aa, nr2f1a, col18a1a, plxnb2a.1, col12a1b, cav1, col4a6, jag1b, fzd2, vgll4b, creb3l2, col4a5, ntn2, sox5,
gli2a, gsk3ba, cxcl12b, hapln1a, mdka, mmp14b, itga8, jam3b, lama5, akt2, smad1, myo1b, mmp15b, adgra2, tgfb3, sptan1, plod1a, zbtb16a, angptl2b, col1a1a, itgav, mef2ca, ephb4b, rab11a, smyhc1,
frem3, gli1, znf503, col1a1b, tfap2a, fbn3, foxc1a, sox9a, gli2b
